regulation of cell differentiation involved in tissue homeostasis (GO:0060786)
Drosophila melanogaster, FlyEnrichr library GO Biological Process GeneRIF Predicted zscore

Set type: genes predicted for the term from their co-expression with genes already linked to it

Genes (68):
Ada2b Apc2 Aps asl asp Atg17 borr cact Cdc6 Cep135 chif Cp190 CtBP Cul1 CycA da dan Dcp-1 Delta elg1 Gug gwl hb Hmr Hsf
Jarid2 Kdm5 kuk l(2)gl lin lola Mad mbt MED24 Mi-2 mod(mdg4) mud neb Nek2 NetA neur numb pbl polo polybromo Ptp61F pzg raptor retn rt
Set8 Sfmbt shg smg spd-2 Spt6 Su(var)3-9 sub SuUR Top1 Top2 Topors tor Tudor-SN Utx Vps8 wisp zld
